Organism: Homo sapiens
Source: ChEA3 tissue library, heart
Content: genes co-expressed with the factor in samples of this tissue

Co-expressed genes (300):
EVX1, CER1, MIXL1, MSGN1, DLL3, WNT3A, TBX6, DKK4, TNS4, TBXT, SHISAL2B, FGF17, NTS, HPDL, SP5, NOTUM, MEPE, GAPDHP37, KRT16P1, MESP2, CDX4, GAL, GRP, TMPRSS11E, GSC,
LHX1, LZTS1, GAPDHP46, CHGA, ARHGAP40, MESP1, KCNF1, EOMES, GLIPR1L1, KRT16P3, MIR9-1HG, GAPDHP44, RIPPLY2, RP11-44N17.1, PYDC1, SPATA16, TAGLN3, KRT16P2, WNT8A, FZD10, BARX1, GAPDHP63, SNAI1, MMP9, ZIC2,
SFN, GAPDHP29, DLX2, LLNLF-173C4.2, CYP26A1, ZAP70, CTD-2311M21.2, OR52A1, PRR23D1, SLC32A1, DRD5, CAPG, LGALS7B, TUBB2B, C1orf94, CA2, HLA-G, BCL2L12, NUDT15, CNGA4, UPP1, TRBC2, PDE6G, EBI3, TCF7,
RPSAP53, ADRA2C, RAX, KCNK17, FGF4, MAGEB17, CDX1, SOX14, NECAB2, RFPL2, CDC20P1, GRM4, TUBB2A, APLNR, SEMG1, CTB-147C22.3, RP11-147K6.2, HSPA8P8, SPANXC, LSR, RTBDN, TUBB8B, HMGA1, VGF, RRP9,
AC019097.7, AC018738.2, PTPRN, SP7, GRHL3, PKP3, KIF21B, MSX1, PLAU, GNG4, SMIM24, RPL29P2, ETV4, LIMD2, RP4-765C7.2, PALM3, CDC20, ST14, TUBB8P6, CLDN3, TMEM132D, TUBB3, DPEP3, GPR143, C7orf57,
ZNF165, CNTFR, CRYBB1, FSCN1, C19orf84, PRELID1P1, ZFP42, ADGRB1, UBE2SP2, RP11-34P13.15, HMGA1P1, TLX3, AADACL3, SYT5, CTC-458A3.1, PRR23D2, KCNQ2, GARIN1B, KCNG1, SNCB, SPINT1, KRT75, PSRC1, SSC4D, RAB38,
RPL5P8, PRSS8, EPHA1, PKMYT1, CDX2, RPSAP11, GAPDHP65, CLDN7, CRMP1, VRTN, NODAL, RPL17P20, MMP13, CD164L2, RP11-371A22.1, SUSD3, RBP1, CORO2A, ABRACL, MATN4, F2RL1, MYBL2, SOCS1, STMN4, CD1D,
KREMEN2, RAB25, CLDN6, CCNE1, FKBP1B, MROH3P, FBL, EPHX3, CHRNA9, LTB, EEF1A1P17, RPL3P2, STX3, ANO9, GALE, SPANXD, EMX1, UNC5A, BAIAP3, NCAN, GDAP1L1, INA, KLC3, GH2, RNASEH2A,
RTN4R, PLSCR2, PPIAP31, GBX2, NPM1P9, CDC42BPG, TUBB2BP1, RP11-543B16.2, SERPINB9, GALNT14, KB-1683C8.1, GRIK4, KDF1, RPS6KA1, RCE1, RESP18, RPL8, TEDC2, ALYREF, RPSAP17, GABRD, CTA-351J1.1, EEF1A1P34, CRYGD, ANKRD33,
PYCARD, ENTPD2, PPP2R2C, CLMB, B3GAT1, MAB21L4, LMTK3, SOX15, RPL10L, FBXO2, TCERG1L, LLNLF-176F2.1, RP11-166J22.1, RP11-169K16.8, SLC7A10, RP1-228H13.1, NKX1-2, POU2F3, CDCA5, CTB-102L5.4, AC007365.4, RPL8P2, C1QL2, GJB3, RPS4XP19,
UBE2C, CRB3, RP11-538P18.1, EEF1GP1, IGLON5, NUDT1, RP11-356M20.1, ZNF581, PKM, RPS2, RPSAP49, ADGRG5, LPAR2, PAEP, PADI3, ENO2, OCIAD2, LYPLA2, RP11-104D3.2, LPO, ACTG1, SNRPB, KCNK5, GAPDHP51, PLK1,
CKMT1A, TTC9, AC079250.1, GMPSP1, CKS1B, FGF3, RPL7AP66, CDCA8, GAD1, LY6G6D, SPANXB1, FBXL16, AF165138.7, PRKCZ, FABP5P1, RTP1, SNRPA, ELMO3, PGK1P2, PYY, FOXH1, RPSAP46, FOXA3, BSCL2, MEIS3

Transcription factor: HMX1 (H6 family homeobox 1)
